Gene set: hsa-miR-4319
Species: Homo sapiens
Database: Harmonizome dataset TargetScan Predicted Conserved microRNA Targets
Link: http://www.targetscan.org/cgi-bin/targetscan/vert_70/targetscan.cgi?mirg=hsa-miR-4319
Set type: microRNA
Association: target gene-microRNA associations predicted using conserved miRNA seed sequences
Measurement: association by computational motif search

Genes (844):
TRIM71 ANKRD42 ZSCAN29 DRAM2 SLC4A10 STARD13 MCL1 WARS1 ELAC2 THEMIS2 GANC FLVCR2 FUT4 LFNG LACTB PCTP ENPEP PSTPIP2 C19orf38 DUS1L DPH2 OSBPL9 MFHAS1 NPL FBXW4
ENPP1 ARSI ZNF460 RFXANK GTPBP2 TBC1D8B MYT1 TTPA HINFP MAP3K10 SLC46A3 SCARB1 EIF2B5 IER3IP1 ERBB3 VPS4B FOXD2 PPP4R3A MBD1 RBM20 SLC39A9 SWSAP1 RUFY3 EPO XKRX
SLITRK6 PSMB8 TBC1D1 TOR2A GK5 BIN2 ACHE CYP24A1 TSEN54 LDAH SSTR3 BCAN SLC35A4 ZSWIM5 KLF13 EVA1A LBH SLC4A8 HCN3 TAF9B NEU1 SH3BP5L CCR2 ANPEP CCNJ
RAPGEF5 HDDC3 PRXL2A CRB2 PPAT SAMD10 MAPK12 FAM169BP ABTB1 NUP210 MAN1B1 IRF4 SLC26A6 C6orf47 SEMA4D LIPA C1orf210 GALNT14 SMG1 ZNF343 MLF2 ABHD6 COL4A3 SH3TC2 ZSWIM6
NHSL3 LRRC10B RABL6 TTC7A INTS7 RABEP2 PPT1 CPSF6 CHTF8 CYB5D1 EXO5 TAT TNFSF4 TRIAP1 EIF1AD CDC42BPG ACER2 DIRAS1 GLB1L2 MAP3K11 SEMA4C KLHL6 GFUS PCSK7 ORC2
TSTD2 ZNF304 SPTB CGREF1 RND2 SIRAL2 SPEG SUV39H1 NIPAL4 PRMT2IP ZNF792 CASP2 BMPR1B CGN ZNF624 ZNF691 MICALL1 LRFN2 RUSC2 UBN1 GGA2 VSIR GCNT1 USP2 DIS3L2
RAF1 KMT5C ANAPC16 CORO2A PGAP3 TMEM161B NT5DC1 SYVN1 SRRM3 NIBAN2 PRRC1 ESRRA IST1 CDH5 KDM4B ASPHD1 DPF2 HOXD9 NBEAL2 RPS6KA1 TOMM40 CCDC142 DHX33 MAP3K13 FOXK2
TNFAIP3 ZC3H7B NCKAP5L CLEC16A SERTAD3 VTCN1 ZNF385A M6PR ANKRD29 THY1 TMPRSS13 UCK2 PMM2 BAK1 SACK1F TXNRD1 ABHD3 GLIPR1 RETREG2 EBF4 TRIM7 CACNB3 MFN1 TRIL RBM38
GFOD2 OGFR KCNS3 DGAT1 VDR NECAB3 ETV6 ZFYVE1 PRSS35 PTPA AGO2 BAP1 UBL4B SLC68A1 PARP14 KCNIP3 PRDM1 SLC25A15 TAFAZZIN ANO6 ANKRD50 RBM7 NKAPD1 KLC2 LOXL1
NIN PACS2 HOMEZ GPC4 ACTMAP FOXS1 CSNK2A1 MYO18A TMEM168 FLOT2 ACACB DENND6A SMURF1 MAMDC2 TYSND1 ASB13 PPME1 AGGF1 ALPK3 SOX11 AKT1S1 SULT4A1 RHOQ SZRD1 LCLAT1
TMEM120B SGSM2 ELOVL6 BDH1 CDC42SE1 TP53INP1 SEMA4F PRTG DYNLT3 TMEM101 ST6GAL1 PCGF6 HIF1AN KCTD15 LIN28A ENTPD4 GALNT7 IL6R FAM107B PTPN18 CABP5 ATP5MC2 TRAPPC6B SRPRB KCNH7
OPALIN ATP10D SLC38A9 SLC7A1 SLC39A13 IL16 UBE2G1 MSI1 PSMD7 BRWD1 ALDH1A3 RREB1 SH3BP4 UBE2L3 NDRG3 GMIP COPZ1 GOPC CHAMP1 TMEM26 NKPD1 SMCR8 SAR1B DDX42 SYDE2
BORCS6 ARID3B MYO7A SLC4A4 SLC6A17 SLC16A6 GPR107 NRXN1 UBR2 WIPF2 RET SLC17A7 SEMA4B MTUS1 TGOLN2 NXF1 USP8 NATD1 RAPGEFL1 PTH1R NCLN PODXL NCOR2 TBX4 MEGF8
HOXB3 SHISAL1 ITGA9 CYTH1 KCNH4 SARM1 CLIP2 SANBR SEL1L NCAN CPEB3 ANKRD33B STAT3 KCTD21 SBNO1 PHC2 ENTPD1 ELOVL4 FAM53C FBXO45 SIRT7 ADAM9 LGI2 FAT4 RALGPS2
BMF KPNA6 CD300LF BAZ2A QSOX2 PI4K2B MAP2K7 LNPEP CDR2L MGAT4A BRPF1 SCRT2 BCL2L12 OLFML2A FAABTP GPATCH8 BAG4 GGT7 RMND5A BPNT2 ACOT13 ARID3A PIP5KL1 PROX1 LIFR
SLC35C1 STXBP5L MED15 GJC1 RHOT2 TMEM198 RBAK TIMM17B ASB4 SYN2 FUT1 RASL10B RS1 ZBTB33 CCDC71L PLEKHA8 B3GALNT2 ZBTB37 ABCC4 EMID1 RAB3D CACNB1 FGFR2 HCN1 TMBIM6
ARHGEF1 RIPOR2 GRK2 APC CBLL1 TLE3 SLCO2A1 USP12 ENTPD3 NECTIN2 HAPLN1 KNOP1 MIGA1 SMG5 UBTD1 GRIN2A PPP2CA NKIRAS2 ECE1 NEMP1 COPS7B RFX5 IFFO1 NAIF1 VEGFA
ZNF281 CECR2 ZNF12 USP45 GRB10 USP37 RIT1 ASIC1 IER2 MTF1 CAMSAP3 PHF23 DTX4 DAZAP2 RNF121 NIP7 FGF9 PLAGL1 DNAJB5 STX6 AREL1 SUN1 UBE2R2 KHNYN SLC7A6
MAPRE2 TLK2 SHTN1 ATP13A3 SLC24A2 HCN4 ANKRD44 MIMS2 NAA25 LURAP1L GPR153 CCBE1 TRAF6 RASGRF1 ZNRF3 REST ELOVL1 GDNF RASAL2 CEP85 ULK3 OVOL1 ZSWIM4 HK2 CPM
ATOH8 ST6GALNAC6 PRKAA2 HOXD1 CELSR2 RBM24 PDPR VPS36 SCARA5 HNRNPUL2 DNAJC14 GLS ARFGEF3 CDK16 PPP1CA ZFP62 EIF4EBP1 GRHL1 WDR1 DUSP7 DPP9 DUSP6 JADE2 FURIN GAB4
DIS3 TMEM123 ST8SIA4 MAP3K1 NEDD9 KIAA0319L TACC2 SPSB1 AMER2 ZCCHC8 ANGPT2 CORO7 FBXO10 RGS6 ZNF76 LIF SLCO2B1 CNNM1 TMEM132E VCPIP1 MAVS KCNA1 MMP11 SLC8A2 TRIB2
TSPAN12 SRSF6 EDC3 CIBAR2 SORT1 GLTP ACSL6 CD248 TDG SRF VANGL1 YWHAG PDE7A IGSF11 PELI2 LAMA4 MEGF9 RNF144A NEO1 DOCK3 LRP4 PHOX2B ADAMTS14 PARM1 PEAK1
ZKSCAN5 ERCC6 ESRRG STMN3 BCLAF3 SCN5A FGFR1 RAB6B KCNH1 BCL2L2 TRPS1 SVIP VAV3 CDK19 TMEM201 USP38 UBR7 QKI NRG3 ANTXR2 SLC71A2 ESYT1 TMEM170B LONRF2 PGCKA1
UNC5C ZBTB7A ATP2B3 ELL PHF20 PPP1R37 PGP TMED9 OTUB2 TAF5L KCNK10 ARCN1 HMGB3 FOXQ1 TMEM135 BCAT1 KLHL24 NUMBL MASP1 DCTN1 CCNJL ITGB3 NAGA INO80D LYPLA2
FAM131B ARF3 ATG4D EDEM1 TMCC2 LRRC8A AKAP19 LPCAT4 ZNF704 RASSF3 CACNA1B WIZ PPM1H TMEM87B USP46 DUSP3 SOCS4 ZNF236 ADAM11 SCARF2 GAB2 LIN28B COL11A2 FGF14 SLC18A3
SMAD2 MUL1 RASGEF1A ANKRD13B POU2F2 GAS2L1 MXRA8 IKZF4 SESTD1 KCNH3 B4GALT6 TENT5A RETREG3 VPS37B KSR2 CORO2B RNF44 EPHA10 FAM174B TLCD5 PIK3CD MSRB3 TET3 ST18 TMEM86A
SNX18 CSRNP3 MAP3K3 MAPKAPK2 LCORL SH2B3 KLF16 DPYSL4 FAM234B EIF5A2 ZNF652 PCNX1 CRTC1 PLEKHM3 SLC27A4 MTMR3 DNAL4 ZMYM2 UBASH3B FAM135B ADGRG5 PHYHIP CDS2 RAB8B CLDN12
PPP2R5C DICER1 BBC3 ADAMTS4 PPARA ATXN1L CACNB2 NIPA1 PPP1R9B SNX27 LIMK1 B4GALT1 DNAJB2 CRAMP1 NRM ATXN7L3 ABR KATNIP KCNJ12 E2F3 PAFAH1B1 LIMD2 ACVR1C CDKN2B GRSF1
ZNF148 MIB1 SRGAP2 MKNK2 HIC2 ADAMTS15 SPSB4 MARK2 LRRC8B IQSEC2 REEP3 UVRAG ADCY1 FRAS1 AKAP13 PDK3 UBE2J1 UBE2W GPC6 RAB22A FNDC3B PIP4K2B RYBP PPM1A TET2
SYT2 RORA SCN4B TNFRSF1B PIP5K1C ZDHHC7 BRSK2 ABL2 SASH1 HYCC2 PTAR1 YES1 DNAL1 PIK3C2B CDC14B RHOBTB2 RAP1GAP2 IP6K1 ABL1 ZDHHC9 SEPTIN11 MOCS1 EAF1 BMPR2 CACNG2
RIMKLA MAPK14 ATP1B4 MEF2D VAX1 SLC23A2 SP7 LSM8 YOD1 DAGLA VANGL2 BSN SMAD4 APBA1 CTDSP2 MXD4 CREB1 SHISA6 KLF3 ETS1 BACH1 TADA2B ATXN1 ATXN3 SLC25A53
NAA40 SACK1H IPMK MAF LYPD6 MTUS2 TSHZ2 TAOK1 DCP1A RNF144B LCOR RNF222 RAB3IP ZBTB34 DAAM2 CORO1C SNAP29 ONECUT2 ZNF518A SNTB2 ZBTB47 ERBB4 SCN2B YIPF6 AHRR
MIDEAS MSL1 JMY SUSD6 ZC3H12B ZBTB38 ZBTB43 FAM78A MAPK1IP1L CBX7 ELAVL1 PLXNA1 LUZP1 SGPL1 DVL3 FOXN3 NFIB ANKH RBFOX2 NOS1AP CCDC85C NUP50 SETD7 SCRT1 LPP
MBNL3 BCL2 SP1 ZNF664 POU2F1 TSPAN14 SCD GDF11 GRIP2 TEF ZNF395 TMEM229B PLAGL2 GPR173 ZNF512B SLC31A1 E2F2 CSNK1G1 ZNF618
